Organism: Escherichia coli K-12
Source: Gene Ontology annotations
Aspect: molecular function
Evidence codes: IDA direct assay; IEA electronic annotation

Genes annotated directly (2):
- argR (DNA-binding transcriptional dual regulator ArgR): enables, IDA PMID:8594204; IEA
- artJ (L-arginine ABC transporter periplasmic binding protein): enables, IDA PMID:8801422

GO term: arginine binding
Binding to 2-amino-5-(carbamimidamido)pentanoic acid.
Identifier: GO:0034618
Synonyms: Arg binding
Parent terms: is a amino acid binding; is a carboxylic acid binding; is a cation binding
